Progressive clavicular acroosteolysis
Homo sapiens, Human Phenotype Ontology gene annotations

Progressive bone resorption in the distal part of the clavicle.

Identifier: HP:0000905
Synonyms: Progressive acroosteolysis of the clavicle
Parent terms: is a Abnormal clavicle morphology; is a Osteolysis

Genes with this phenotype in their diseases (3):
- BANF1 (barrier to autointegration nuclear assembly factor 1): Nestor-Guillermo progeria syndrome (OMIM:614008, 2/2)
- LMNA (lamin A/C): Hutchinson-Gilford progeria syndrome (ORPHA:740, occasional); mandibuloacral dysplasia with type A lipodystrophy (OMIM:248370); Atypical Werner syndrome (ORPHA:79474, very frequent)
- ZMPSTE24 (zinc metallopeptidase STE24): Hutchinson-Gilford progeria syndrome (ORPHA:740, occasional); mandibuloacral dysplasia with type B lipodystrophy (OMIM:608612)
